Relations of Homo sapiens CRYBB3 in curated interaction databases, through Pathway Commons

CRYBB3 interacts with ANKHD1 (BioGRID) [PMID 33961781]; AP1G2 (BioGRID) [PMID 33961781]; APAF1 (BioGRID) [PMID 33961781]; ARAP3 (BioGRID) [PMID 33961781]; ARHGAP32 (BioGRID) [PMID 33961781]; ARHGEF5 (BioGRID) [PMID 33961781]; ARMCX5 (BioGRID) [PMID 33961781]; CASP6 (IntAct) [PMID 32814053]; CDC42BPG (BioGRID) [PMID 33961781]; CRYAA (IntAct) [PMID 32814053]; CRYBA1 (IntAct/BioGRID/HPRD) [PMID 17662718, 25416956, 32296183]; CRYBA2 (IntAct/HPRD) [PMID 17662718]; CSN2 (BioGRID) [PMID 33961781]; DNMBP (BioGRID) [PMID 33961781]; DOK6 (IntAct/BioGRID) [PMID 32296183]; DYNC1H1 (IntAct) [PMID 32814053]; EIPR1 (BioGRID) [PMID 33961781]; ESRP2 (BioGRID) [PMID 33961781]; ETV3 (BioGRID) [PMID 33961781]; GRB2 (IntAct) [PMID 17474147]; H1-4 (BioGRID) [PMID 33961781]; HAUS3 (BioGRID) [PMID 33961781]; HAUS5 (BioGRID) [PMID 33961781]; HDAC3 (BioGRID) [PMID 33961781]; HELZ (BioGRID) [PMID 33961781].
CRYBB3 interacts with IFNL1 (BioGRID) [PMID 33961781]; IQGAP3 (BioGRID) [PMID 33961781]; IQSEC1 (BioGRID) [PMID 33961781]; KIAA1671 (BioGRID) [PMID 33961781]; KLHL26 (BioGRID) [PMID 33961781]; KNL1 (BioGRID) [PMID 33961781]; KNTC1 (BioGRID) [PMID 33961781]; LAMP2 (IntAct) [PMID 32814053]; MAJIN (IntAct/BioGRID) [PMID 28514442, 33961781]; MEX3D (BioGRID) [PMID 33961781]; NAB2 (BioGRID) [PMID 33961781]; NLRP2 (BioGRID) [PMID 33961781]; PER1 (BioGRID) [PMID 33961781]; PHLDB3 (BioGRID) [PMID 33961781]; PI4K2B (BioGRID) [PMID 33961781]; PI4KA (BioGRID) [PMID 33961781]; POLD1 (BioGRID) [PMID 33961781]; POLR1A (BioGRID) [PMID 33961781]; PPIP5K1 (BioGRID) [PMID 33961781]; PRG3 (BioGRID) [PMID 33961781]; PRPF40A (IntAct) [PMID 32814053]; RAD17 (BioGRID) [PMID 33961781]; RAD50 (BioGRID) [PMID 33961781]; RGL3 (BioGRID) [PMID 33961781]; RGPD5 (BioGRID) [PMID 33961781].
CRYBB3 interacts with RGPD6 (BioGRID) [PMID 33961781]; RICTOR (BioGRID) [PMID 33961781]; RIN1 (BioGRID) [PMID 33961781]; RPAP1 (BioGRID) [PMID 33961781]; SBF1 (BioGRID) [PMID 33961781]; SMG8 (BioGRID) [PMID 33961781]; SRRM1 (BioGRID) [PMID 16159877]; STK4 (BioGRID) [PMID 33961781]; TAB1 (IntAct/BioGRID) [PMID 28514442]; TBC1D2B (BioGRID) [PMID 33961781]; TBK1 (BioGRID) [PMID 33961781]; TCF7L2 (BioGRID) [PMID 33961781]; TNS4 (BioGRID) [PMID 33961781]; TRIM32 (BioGRID) [PMID 33961781]; TTF2 (BioGRID) [PMID 33961781]; TUBA1A (BioGRID) [PMID 33961781]; VPS18 (BioGRID) [PMID 33961781]; ZNF195 (BioGRID) [PMID 33961781]; ZNFX1 (BioGRID) [PMID 33961781].